astral microtubule organization (GO:0030953)
Mus musculus, miEAA, GO Annotations indirect mature

microRNAs (30):
mmu-let-7b-5p, mmu-miR-1192, mmu-miR-124-3p, mmu-miR-15a-5p, mmu-miR-17-5p, mmu-miR-1912-3p, mmu-miR-19b-3p, mmu-miR-205-5p, mmu-miR-223-3p, mmu-miR-24-3p, mmu-miR-26a-5p, mmu-miR-301b-3p, mmu-miR-30e-5p, mmu-miR-3100-5p, mmu-miR-329-3p, mmu-miR-340-5p, mmu-miR-34b-5p, mmu-miR-362-3p, mmu-miR-369-3p, mmu-miR-374c-5p, mmu-miR-377-3p, mmu-miR-384-3p, mmu-miR-3969, mmu-miR-466f-3p, mmu-miR-466i-3p,
mmu-miR-495-3p, mmu-miR-669f-3p, mmu-miR-677-5p, mmu-miR-758-3p, mmu-miR-9-5p
